Gene set: RAD21 21589869 ChIP-Seq MESCs Mouse
Species: Mus musculus
Database: Enrichr library ChEA 2022
Study: PMID:21589869
Set type: target genes near binding peaks of a transcription factor in ChIP experiments
Resource: https://maayanlab.cloud/chea3/

Genes (1546):
Isg20 Aoc2 Gstt2 Insrr Aire M6pr Tacc1 Birc7 Fjx1 Hsd3b7 Stk31 Anks6 Ube2h Junb Srgap3 Tnfsf4 Mthfsd Rnaseh2b Aggf1 Dhrs3 Ficd Dhx58 Sphk1 Mtss1 Tekt4
Lynx1 Dnajc27 Prex1 Jph2 Erap1 Rhbdl3 Card11 Cpe Orai1 Tmem44 Azin1 Plcg1 Ccin Nipa1 Ap4e1 Ctcfl Rsph1 Slc9a8 Sgcb Asgr1 Chrna1 Clspn Xbp1 Slc35d2 Npy1r
Thbs1 Pnck Bmp6 Wdr18 Eif4g3 Pknox2 Rab27a Kifc2 Pbld1 Teddm1a Glo1 Kif27 Galp Ugcg Cdkl2 Synpo2l Aldh1a2 Ak1 Fbl Sdhaf2 Macrod1 Mcm3 Acsl4 Crtc3 Pprc1
Rad54l2 Cnn2 Wdr38 Kcnip3 Serpina11 Atp12a Vim L1td1 Arf6 Prrt4 Ptpn7 Auh Smad1 Afmid Optc Ncapg Tradd Tshr Gtf3c1 Trim34a Tox Rassf3 Scrn2 Tmed10 Pth2r
Lgals8 Nagpa Npm2 Pcdhb4 Tmco1 Pla2g2f Kif26b Cblc Letm2 H6pd Aif1 Pou5f1 Recql Thbs4 Lhfpl2 Alk Rnf144a Adamts17 Mycn Ybx2 Grid1 Zfp90 Dse Cyb5d1 Nes
Gpr149 Slc9a4 Ckb Cwf19l1 P2rx6 Hoxb8 Ripk3 Sncg Magel2 Cdh7 Cox5a Psmd7 Gnaq Tff2 Rnpep Csf3 Dctpp1 Arglu1 Hoxb5 Slc28a3 Enc1 Kif18b Gna14 Hpca Alpk3
Ccdc126 Astl Gdnf Kcnq2 Tnrc18 Copb1 Scfd2 Npbwr1 Nhej1 Dpysl3 Ube2v1 Sox1 Pycr2 Qser1 Fmc1 Il6st Upk2 Rcn3 Wnt5a Nedd4l Olfm1 Iglon5 Nms Hsd17b12 Slc38a7
Tmem107 Hoxd3 Unc45b Taf5l Mgst3 Shb Ibtk Cic Uhmk1 Plcd1 Ano8 Zer1 Ptpn21 S100a14 Gfra2 Ankrd1 Wdr4 Yars2 Rhob Fbxw10 Slc35h1 Rnasel Sfrp1 Fam185a Dennd1a
Igsf3 Etnk1 Axin2 Lrrc4c Sox9 Zbtb44 Tekt1 Rbm45 Fmod Dennd5a Pus7l Nbl1 Penk Uqcr11 Slc4a8 Pcdh8 Furin B9d1 Map1lc3a Pop5 Myc Pde5a Piwil4 Adh7 Pcdha4
Aox1 Eln Tm9sf4 Nrp1 Mon1b Tsen54 Dis3l2 Gemin8 Tmprss11a Pcdhb7 Top1mt Fbxl20 Ube2l6 Polr3h Ttc9b Bola2 Cimip2b Umps Ccdc124 Elmod3 Snai2 Man2a1 Ecscr Palld Plekha2
Fbxo43 Slc2a1 Mc3r Reep4 Dlx3 Slc30a7 Sh3bgrl3 Pcdhb12 Tdrd6 Cct4 Hoxb13 Pex11b Pdzk1ip1 Cog1 Mxra7 Mapkbp1 Aldh7a1 Ttyh3 Bmp1 Capn11 Dnajb8 Hadh Slc6a6 Npff Ggt6
Ssh3 Nhlrc1 Cox7a1 Asb4 Mrgprg Fxyd4 Slc6a4 Nfatc4 Rimbp3 B3gnt8 Cage1 Tmem144 Tm4sf20 Thnsl2 Sh3pxd2a Pomc Gltp Immp1l Prickle1 Cited2 Fndc8 Grn Esrp1 Rdh13 Irf2bp1
Acrbp Thap3 Cisd2 Clec10a Evpl Hoxa9 Golgb1 Trpm4 Sec24c Men1 Srebf1 Slc25a1 Sema4f Paxip1 Igfbp1 Taf15 Nog Col14a1 Pcdh17 Capn9 Slbp Gad1 Ppt2 Lgals12 Il6
Qprt Tesk2 Pld1 Rptor Krr1 Ppdpf Vav1 Axl Tdrd9 Gli1 Sec14l5 Arrdc3 Itga3 Rgs16 Krtap3-3 Rab17 Il20rb Eif2d Atp11b Dhrs7 Dennd5b Csmd1 Serpinf2 Spdya Pmepa1
Clcnkb Rpap1 Ppp1r12c Lrsam1 Gsdmc Khdrbs3 Dgkq Slc35e3 Hipk3 Mfsd6l Il20ra Sox12 Ephb6 Cxcl17 Scgb1a1 Gbp3 Prelp Thpo Lima1 Glipr2 Adra1d Fbxo48 Gja1 Thtpa Igfbp5
Nhlrc3 Fabp12 Vdac3 Serpinf1 Mfsd2a Nxn C2cd4b Pla2r1 Cd82 Cux1 Lrrc3b Rab25 Pold4 Gpr162 Nudt2 Aadat Nacc2 Faim2 Gpr84 Tspan15 Tmem72 Csad Naa35 Btbd16 Spag11a
Hdc Fev Itfg2 Sidt2 Sema7a Rassf5 Ctdsp1 Ssr3 Acss2 Clip2 Abtb2 Fabp5 Scn2b B4galnt3 Rasgef1c Cox6a2 Pdcd6 Ffar1 Armc7 Ahdc1 Ms4a10 Bcdin3d Calu Dapk2 Nherf1
Golt1a Lctl Wdtc1 Htr1b Tagln3 Asb10 S100a6 Foxa1 Cd164 Psen2 Itgbl1 Rae1 Tbc1d24 Hrc Gabrp Col1a2 Ppm1j Aaas Eml2 Glra1 Nek10 Cebpb Timm10 Amz2 Bnip2
Cd300lg Slc36a2 Wnt5b Bcl6 Trpc1 Adrb3 Eif4e2 Rfc3 Sdhb Mzf1 Spint3 Chd9 Synpo Zmynd8 Tfdp1 Tuba1b Cldn11 Rufy4 Tyw3 Herpud2 Mst1r Fermt1 Ttll10 Chtf8 Tpsb2
Chmp1a Ppfia3 Clcnka Irf5 Fstl4 Mpp2 Pmpcb Fblim1 Cat Pdxp Dsel Tgif1 Rbm4b Gpr107 Stmn1 Chd5 Zscan10 Crk Rgr Apob Gpr137 Nudt4 Pou2f2 Dcaf8 Phlda2
Zdhhc7 Slc35b1 Efcab5 Bcan Ctnnbip1 Map3k1 Fam98a Fam20a Prkaa2 Cpne4 Cox6a1 Frmd8 Cnnm2 Pdlim1 Pml Chrnb4 Gtf2ird2 Dgke Dbn1 Mrpl10 Rhof Pafah1b3 Utp18 Rnd2 Npr2
Loxhd1 Tead4 Hsd11b2 Vamp1 Cmtm3 Chst2 Rpl19 Foxs1 Pla2g4a Sae1 Osbpl3 Snrpb Pacs1 Lin28b Hmg20a Ctrl Padi4 Kif5a Reg4 Rexo2 Adamts8 Tpo Denr Smyd3 Coro7
Phyhd1 Asap2 Mtus1 Igsf10 Tesk1 Hpse S100a7a Efna3 Hmx3 Csdc2 Coxfa4l2 Acbd4 Slc13a2 Ephb2 Slc25a45 Rad1 Ramp2 Bcl11a Il9 Fosl2 Srrm1 Skap2 Nfkb1 Sorbs3 Ggta1
Sult1c2 Lgr6 Pipox Gpr55 Ccdc77 Atp8b1 Sit1 Tomt Ccdc73 Cdk3 Slc34a3 Rpp30 Pick1 Ccdc60 Nat10 Abra Anln Ccl17 Qtrt1 Npas4 Gpha2 Eif4e3 Bhlhe40 Tmem139 Kcnk9
Usp31 Smarce1 Ppp1r1a Rab11fip4 Gfod1 Nuak2 Rxfp2 Creb3l1 Klf10 Kcnj2 Catsper2 Mei1 Kctd11 Slc6a8 Nek2 Hpn Pex26 Exosc2 Mrpl15 Txndc9 Tmem184a Ppp1r8 Acot11 Zmym6 Kcnn1
Fnta Ankfn1 Ppm1n Crygs Ppp1r1b Plk2 Med11 Blk Sox13 Dsn1 Tbl1x Cish Adam33 Slc6a17 Nek8 Ceacam19 Sh3rf3 Sfxn4 Wdfy3 Pde11a Slc37a2 Mrps21 Dpm2 Mc5r Gadd45a
Tmie Eif2ak1 Ywhah Dennd2a Serpina9 Ddx56 Tyw2 Gpr4 Polr1e Efnb1 Pdgfc Kctd16 Rcan3 Il17b Adamts14 Ahi1 CLCA4 Fastkd5 Dph3 Tmem201 Acads Gipc2 Nf1 Atg12 Tmem203
Pfas Adamts6 Gpr19 Nfkbie Krt72 Asb16 Grpel1 Tcf19 Igfbp2 Alkbh7 Pcdhgb5 Myog Erf Bcl9l Bcr Bhmt Vmo1 Adipoq Flywch2 Gucy1a2 Gdf6 Gas2l2 Abtb1 Gipr Myo1e
Rerg Sntb1 Nop10 St3gal1 Dpys Zdhhc19 Siae Snrnp200 Calm1 Fam43a Slc7a1 Cd5 Ror2 Fgl1 Foxn1 Eif3f Sgms2 Cntnap2 Sema3f Mpl Mrpl4 Htr1a Acta2 Npdc1 Zbtb4
Il13 Sema4c Mme Amacr Opn4 Adam7 Tnfsf11 Rnf220 Fbxo28 Asb15 Ndrg2 Ier3ip1 Msl2 Arvcf Fgf17 Tln1 Golim4 Nrsn2 Pdcd10 Prok1 Klhdc10 Rpl41 Ndufs2 Cyp17a1 Fam187b
Gimap8 Ublcp1 Cnot10 Xkr6 Asrgl1 Nfyc Cdh12 Ttc5 Pde4c Slc47a1 Cyb5r2 Sdc3 Hapln1 Rell1 Rbpj Hoxa13 Gal3st3 Bid Ggt5 Ankrd35 Ptp4a3 Sdhaf1 Zfyve16 Epb41l4b Tff3
Nrg4 Ccl1 Chst8 Ap1s2 S1pr1 Fcho1 Nxnl1 Smarcc2 Rbm5 Lrp12 Nwd1 Ttc24 Lrp6 Clec1b Tmigd1 Kat2a Cwf19l2 Adk Pcmtd1 Asf1b Dkk4 Spink4 Ltbp4 Rrs1 Gas6
Trpv4 Tcf20 Xdh Padi2 Fntb Wwox Cyb5r3 Got1 Snx27 Arl6 F11 Cep70 Dync1h1 Flnb Tert Mcm5 Ncoa3 Rtn4rl1 Mtnr1a Cyp19a1 Nfix Sh3bp2 Vps37b Ly6d Col3a1
Hspb8 St6gal1 Fibcd1 Slc39a9 Wif1 Nrp2 Akna Pyroxd1 Taar2 Rad17 Gna11 Nostrin Mapk6 Ccdc42 St14 Topbp1 Socs3 Mmp28 Adra2b Epb41l5 Rps6ka4 Pfdn1 Ppa2 Stat6 Tmed2
Bhlhe23 Kdm6b Ccdc80 Mettl14 Pcdhb13 Ykt6 Gabrr3 Pnliprp2 Psmd3 Lsm11 Celsr2 Slc25a37 Shbg P2rx1 Jrk Col13a1 Git1 Tnn Prnd Usp29 Cebpd Krt85 Entpd6 Cacna1i Trank1
Igfbp4 Pcdhb2 Atp1a3 Tia1 Impdh1 Yipf7 Vps18 Tnfaip8l1 Fam171a2 Smarcb1 Hacl1 Whrn Gosr2 Tulp3 Chmp6 Celsr1 Dnajc12 Cmtm5 Kcnc1 Aldh2 Lmo1 Tmem130 Tmem217 Emx2 Dio2
Necap2 Aldh3b1 Wfikkn2 Stk32a Ttc23l Rln3 Cisd1 Mettl4 Ubr7 Atg2b Yeats4 Slc43a2 Kcnj11 Rarg Cenpo Spib Dagla Ankrd10 Lrrc2 Unc5b Ranbp3 Reep5 Rasd1 Snta1 Fkrp
Pcdhga4 Arid3a Nphs1 Cox17 Pcdhga12 Tmem40 Afap1 Hint1 Ldhd Pax2 Ifit2 C1qa Bcat1 Pole4 Mybpc3 Bdh2 Hspb9 Dgat2 Ddb1 Fam20b B3gnt2 Drc10 Tnfsfm13 Gjc3 Dtx1
Marveld1 Gnat1 Tbc1d2b Arfgap1 Slc26a8 Igfbp3 Snrnp27 Notum Timm22 Zfyve27 Cdadc1 Ovch2 Mllt1 Oaf Pcdhb16 Mlf2 Lrp2 Limk2 Zbtb34 Gpkow Rab5b Zpbp2 Setd1a Eri1 Wdr83
Nop14 Susd2 Tll2 Tinf2 Fxr2 Ube2s F2rl3 Itgb3bp Snapc5 Cntfr Pitx3 Thsd7a Fdxr Rac3 Oscar Rgma Rreb1 Cidec Dcun1d2 R3hcc1 Samhd1 Tanc2 Mustn1 Psmb4 Gpr160
Cd7 Vstm2b Camsap1 Nob1 Tmc8 Kif24 Ano1 Cxcl12 Rxfp3 Trub1 Nat9 Rlbp1 Polr3gl Fam50b Kcnd2 Dlec1 Sgsh Ide Larp6 Efhd2 Chst10 Gse1 Capn8 Acp1 Fa2h
Traf4 Dnase1l3 Pcp4 Dbt Lrit1 Ift25 Id2 Hip1 Ercc1 Rnaseh2a Cd248 Ddc Ap1m1 Mars2 Wnt8a Zbtb46 Actn2 Cxcl2 Th Lsm4 Npm1 Hgfac Mpp3 Pafah2 Myo1f
Krt12 Gpx8 Apoa1 Slc25a44 Gpr61 Lgals2 Stxbp6 Apobec2 Pfkl Ap1b1 Slc23a3 Wdfy4 Ndufs7 Fcrl6 Lgmn Napepld Lgi4 Lix1 Atox1 Creg2 Cd300lb Echdc3 Amotl2 Tmcc2 Pfn2
Chst1 Coq5 Slitrk3 Slc36a1 Plagl1 Dguok Bmpr1b St6galnac6 Relt Rhou Ercc4 Gsta4 Sv2b Tlcd1 Fxn Cstl1 Hsd17b7 Trappc3 Poli Mest Col1a1 Stra8 Sorcs3 Fbxw4 Mapkapk2
Arhgap19 Dhh Hs6st1 Pcdha9 Pitx2 Hipk2 Atp7b Itga2 Pigc Polr3k Adam9 Ndufa7 C2cd4a Dclk2 Ndufaf4 Nfic Qrich2 Htatip2 Aqp8 Lpin1 Mad2l1 Fbp1 Gpat2 Dhx8 Camta2
Asap3 Krtap5-2 Anxa10 Spr Pcdhb11 Ddx20 Ube2q1 Clu Epn2 Pts Opa1 Sav1 Ccdc110 Midn Bcas2 Smurf1 Robo4 Col23a1 Krt14 Stxbp5l Selplg Abcc3 Dmap1 Pcdha12 Matn1
Setd7 Gnptab Ssh2 Rnf150 Dact3 Cntn3 Gfod2 Cpxm1 Ntn5 Gtsf1l Dact1 Zp3 Lag3 Cand2 Sema3b Taar9 Ceacam16 Urod Mansc1 Cdc16 Iscu Dusp23 Ift38 Bhlhe22 Lpin3
Tmem14a Hbp1 Apoc2 Wsb2 Sidt1 Gp1bb Ddx47 Clec4g Boc Gmfg Evc Spata17 Megf10 Fxyd2 Osgin1 Fbxw8 Cirsr Tspyl1 Sort1 Pepf Ppp1r2 Igsf8 Cpn2 Akap1 Stxbp5
Eno2 Crb2 Irak2 Rnf215 Prss33 Umodl1 Ahnak Rpp14 Sftpa1 Pex10 B3gnt6 Gnb1l Dand5 Nol6 Ptger3 Osr2 Ptger4 Cacng3 Uqcrc1 Trim56 Plekhb1 Ptpro Slc46a3 Thada Shisa4
Dnali1 Hook2 C2cd4d Hipk1 Nptn Cntnap4 Nrbf2 Spdyaos Med23 Bsn Sema5b Cldn15 Kpna7 Ccdc51 Pink1 Mrps14 Arl5c Proc Trip10 Slc16a11 Atp9b Rps15a Abcg4 Rap1a Tnfrsf1b
Uggt2 Ifitm2 Jrkl Capn13 Gramd4 Plp1 Fads3 Rrp9 Traf5 Lmna Med14 Actr5 Tln2 Piwil1 Masp2 Tnfrsf13c Arhgef18 Kirrel3 Fen1 Park7 Cebpe Idua Fam161a Rundc3b Vpreb3
Vsx1 Klhdc9 Pcdhga11 Abca5 Edaradd Dock6 Inmt Dbr1 Jagn1 Pzp2 Tmem101 Cenpm Pdgfrl Troap Rnf43 Syt4 Rasd2 Cntnap1 Fhod3 Hoxc10 Rab12 Ube2g2 Tcea2 Rhcg Ncor2
Igfbp7 Adam18 Duoxa1 Bpgm Phlpp1 Sec22c Ppy Chit1 Ttc19 C1rl Nos2 Gng10 Cd3g Ttll6 Cdk18 Pop4 Arf5 Txn2 Nrf1 Gadd45b Tmem63b Ephx1 Aqp5 Arhgap27 Stip1
Ephb3 Dpp3 Cyp2s1 Ddx25 Plrg1 Mapk9 St6galnac4 Map2k3 Crebl2 Lats2 Atp6v1g2 Sod2 Dram1 Phgdh Nhp2 Foxc2 Casp2 Nfatc1 Nqo1 Nrbp2 Ccdc85c Rhbg Ndufa6 Snx31 Lgals9
Chd2 S100a11 Armcx6 Cgref1 Ppp5c Apobec4 Prss35 Rnf141 Phlda1 Sufu Kif21a S100z Timcc Zbtb49 Bms1 Tubgcp2 Usp7 Crlf3 Zbtb39 Ablim2 Agbl3 Fam184b Pmp22 Scnn1g Cirbp
Trappc5 Rab11fip1 Npc2 Slco5a1 Tektl1 Zbtb40 Slc26a7 Gypa Baalc Cbx8 Dcun1d3 Neo1 Arpc5 Thbs3 Ifitm3 Golga7 Sec14l1 Prodh2 Rabif Cbr3 Sfrp2 Tmem198 Tpcn2 Tmem220 Ermap
Ccl7 Ssu72 Prkcd Mrm1 Slc45a1 Ecd Hectd1 Sec31b Pitpnm3 Colec10 Ebf4 Brf2 Alkbh4 Cnot7 Masp1 Kifc3 Vash2 Eif1b Plcl1 Ehd2 Nos3 Anxa6 Med29 Tnfrsf21 Adm
Tmprss9 Dnajc25 Hrg Letm1 Rarb Sh3tc1 Myl12b Ltb4r2 Nfatc2 Wdr48 Srrd Rgmb Prr5 Upk1a Qrfpr Jam2 Sema3g Dock2 Ppia Cdc42bpg Trpv2 Scrn1 Cenpb Mertk Mfsd2b
Kcnh1 App Plin2 Slc16a12 Ksr1 Ctnnb1 Tmem114 Ifrd1 Mafb Irx3 Dcaf11 Ap1g2 Dhrs11 Extl1 Cxcl3 Mro Pigv Tm4sf5 Kcnn2 C1qtnf9 Cd207 Pik3r2 Mthfd1l Rrp15 Emp2
Coil C1qb Adamts9 Jun Tmem87b Cct5 Pcdhb10 Bmp2 Prdm1 Gas1 Ubtf Sgsm2 Megf8 Fam110b Naglu Enpp5 Cdh10 Fat4 Vegfc Ass1 Srd5a2 Ccnd1 Slc45a4 Cygb Arsa
Serpinb9 Stk11 Cdk5rap3 Ache Pdgfra Scgb1c1 Tecta Polq Tmed4 Mylk2 Hoxa6 Slc4a9 Cdh23 Gjb3 Csgalnact1 Hhla1 Dera Cyp2u1 Phyh Pcdhb5 Rnf125 Nphp3 Rfng Fosb Hoxc8
Rapsn Adamtsl5 Slc1a4 Dhdh Arhgap29 Polg2 Krtcap2 Ncam2 Zdhhc1 Prkab2 Ms4a15 Fance Gpc1 Rab3a Stat4 Tbc1d9b Ppil1 Cfb Fmnl1 Ifi30 Hpd
